Organism: Drosophila melanogaster
Source: Alliance of Genome Resources disease annotations
Evidence codes: IEA electronic annotation

Associated genes (1):
- Ccn (Ccn): implicated via orthology, IEA based on CCN2 (Hsa)

Disease: kyphomelic dysplasia
A bone remodeling disease characterized by bowing of the limbs, primarily affecting the femurs that has material basis in homozygous mutation in the CCN2 gene on chromosome 6q23.
Identifier: DOID:0061155
Synonyms: congenital bowing with short bones; KMD; pseudocampomelia
Parent terms: is a autosomal recessive disease; is a bone remodeling disease; is a bone development disease; is a Multiple Abnormalities
